Organism: Candida albicans SC5314
Source: Gene Ontology annotations
Aspect: biological process
Evidence codes: IMP mutant phenotype

Genes annotated directly (2):
- TYE7 (regulatory transcription factor TYE7): acts upstream of or within, IMP PMID:19816560
- GAL4 (galactose-responsive transcription factor): acts upstream of or within, IMP PMID:19816560

GO term: positive regulation of glycolytic process
Any process that activates or increases the frequency, rate or extent of glycolysis.
Identifier: GO:0045821
Synonyms: up regulation of glycolysis; up-regulation of glycolysis; upregulation of glycolysis
Parent terms: is a regulation of glycolytic process; is a positive regulation of purine nucleotide catabolic process; is a positive regulation of carbohydrate metabolic process; is a positive regulation of ATP metabolic process
Regulates: positively regulates glycolytic process
